# decreased prepulse inhibition

Organism: Mus musculus
Source: Mouse Genome Informatics, Mammalian Phenotype annotations of single-gene genotypes

decrease in the ability of a relatively mild stimulus to suppress the response to a strong, startle-eliciting stimulus

Genes whose perturbation gives this phenotype (461):
- Abca13: Abca13<tm1b(EUCOMM)Wtsi>/Abca13<tm1b(EUCOMM)Wtsi>; Abca13<em1Kueda>/Abca13<em1Kueda> PMID:33478937
- Abcb9: Abcb9<tm1b(KOMP)Wtsi>/Abcb9<tm1b(KOMP)Wtsi>
- Abce1: Abce1<tm1.1(KOMP)Vlcg>/Abce1<+>
- Abi2: Abi2<tm1b(EUCOMM)Wtsi>/Abi2<tm1b(EUCOMM)Wtsi>
- Adgrb2: Adgrb2<tm1b(KOMP)Mbp>/Adgrb2<tm1b(KOMP)Mbp>
- Adgrv1: Adgrv1<tm1.1(KOMP)Vlcg>/Adgrv1<tm1.1(KOMP)Vlcg>
- Adnp2: Adnp2<em3(IMPC)Tcp>/Adnp2<em3(IMPC)Tcp>
- Adra2a: Adra2a<tm1.1(KOMP)Vlcg>/Adra2a<tm1.1(KOMP)Vlcg>
- Afdn: Afdn<em1(IMPC)Mbp>/Afdn<+>
- Aire: Aire<tm1.1(NCOM)Mfgc>/Aire<tm1.1(NCOM)Mfgc>
- Akt1: Akt1<tm1Mbb>/Akt1<tm1Mbb> PMID:14745448
- Aldh3a2: Aldh3a2<tm1a(EUCOMM)Wtsi>/Aldh3a2<tm1a(EUCOMM)Wtsi>
- Alpk2: Alpk2<em1(IMPC)J>/Alpk2<em1(IMPC)J>
- Ambra1: Ambra1<em1(IMPC)Bay>/Ambra1<+>
- Amotl2 (angiomotin-like 2): Amotl2<em1(IMPC)Mbp>/Amotl2<em1(IMPC)Mbp>
- Ankrd11: Ankrd11<tm1b(EUCOMM)Wtsi>/Ankrd11<+>
- Anks1b: Anks1b<tm1b(KOMP)Wtsi>/Anks1b<tm1b(KOMP)Wtsi> PMID:28115237
- Aoc1l1: Aoc1l1<tm1.1(KOMP)Vlcg>/Aoc1l1<tm1.1(KOMP)Vlcg>
- Apeh: Apeh<tm2b(EUCOMM)Hmgu>/Apeh<tm2b(EUCOMM)Hmgu>
- Aplnr: Aplnr<tm1.1(KOMP)Vlcg>/Aplnr<+>
- Arhgap31: Arhgap31<em1(IMPC)Bay>/Arhgap31<+>
- Arid1b: Arid1b<em1(IMPC)Tcp>/Arid1b<+>; Arid1b<em1Iha>/Arid1b<+> PMID:28867767
- Arih1 (ariadne RBR E3 ubiquitin protein ligase 1): Arih1<em1(IMPC)Tcp>/Arih1<+>
- Arl8b: Arl8b<tm1.1(NCOM)Mfgc>/Arl8b<+>
- Asap2: Asap2<em1(IMPC)Wtsi>/Asap2<em1(IMPC)Wtsi>
- Asic3: Asic3<em1(IMPC)Mbp>/Asic3<em1(IMPC)Mbp>
- Aspa (aspartoacylase): Aspa<tm1b(EUCOMM)Wtsi>/Aspa<tm1b(EUCOMM)Wtsi>
- Atf4: Atf4<tm1(KOMP)Mbp>/Atf4<+>
- Atf7: Atf7<tm1Sis>/Atf7<tm1Sis> PMID:19893493; Atf7<tm2b(EUCOMM)Hmgu>/Atf7<tm2b(EUCOMM)Hmgu>
- Atg4b: Atg4b<tm1b(EUCOMM)Hmgu>/Atg4b<tm1b(EUCOMM)Hmgu>
- Atp1a3: Atp1a3<Myk>/Atp1a3<+> PMID:22025725
- Atp5f1b (ATP synthase F1 subunit beta): Atp5f1b<tm1b(EUCOMM)Hmgu>/Atp5f1b<+>
- Atp6v1c1 (ATPase, H+ transporting, lysosomal V1 subunit C1): Atp6v1c1<tm1b(NCOM)Mfgc>/Atp6v1c1<+>
- Atp8b1: Atp8b1<em1(IMPC)Tcp>/Atp8b1<em1(IMPC)Tcp>
- Aven: Aven<em1(IMPC)Hmgu>/Aven<em1(IMPC)Hmgu>
- Avpr1a: Avpr1a<tm1Dgen>/Avpr1a<tm1Dgen>
- Bace1: Bace1<tm1Pcw>/Bace1<tm1Pcw> PMID:18385378
- Bach2: Bach2<tm1b(EUCOMM)Wtsi>/Bach2<tm1b(EUCOMM)Wtsi>
- Baiap2l2 (BAI1-associated protein 2-like 2): Baiap2l2<tm1a(EUCOMM)Hmgu>/Baiap2l2<tm1a(EUCOMM)Hmgu>; Baiap2l2<tm1b(EUCOMM)Hmgu>/Baiap2l2<tm1b(EUCOMM)Hmgu>
- Bcas1: Bcas1<tm1Himo>/Bcas1<tm1Himo> PMID:28230289
- Bcorl1: Bcorl1<em1(IMPC)Tcp>/Bcorl1<em1(IMPC)Tcp>
- Bex2: Bex2<tm1b(EUCOMM)Hmgu>/Bex2<tm1b(EUCOMM)Hmgu>
- Bicd1: Bicd1<tm1.1(KOMP)Wtsi>/Bicd1<tm1.1(KOMP)Wtsi>
- Bicral: Bicral<em1(IMPC)J>/Bicral<em1(IMPC)J>
- Bptf: Bptf<em1(IMPC)Bay>/Bptf<+>
- Brd4: Brd4<tm1b(EUCOMM)Wtsi>/Brd4<+>
- Bscl2: Bscl2<tm1b(EUCOMM)Hmgu>/Bscl2<tm1b(EUCOMM)Hmgu>
- C2cd5: C2cd5<em1(IMPC)Tcp>/C2cd5<em1(IMPC)Tcp>
- Cacna2d1: Cacna2d1<em1(IMPC)Mbp>/Cacna2d1<em1(IMPC)Mbp>
- Cad: Cad<em1(IMPC)Mbp>/Cad<+>
- Camk1: Camk1<tm2b(EUCOMM)Hmgu>/Camk1<tm2b(EUCOMM)Hmgu>
- Camk2b (calcium/calmodulin-dependent protein kinase II, beta): Camk2b<tm1b(EUCOMM)Hmgu>/Camk2b<+>
- Caskin1: Caskin1<em1(IMPC)Mbp>/Caskin1<em1(IMPC)Mbp>
- Caskin2: Caskin2<tm1.1(KOMP)Vlcg>/Caskin2<tm1.1(KOMP)Vlcg>
- Ccdc30 (coiled-coil domain containing 30): Ccdc30<em1(IMPC)J>/Ccdc30<em1(IMPC)J>
- Ccdc88a (coiled coil domain containing 88A): Ccdc88a<tm2.1Mat>/Ccdc88a<tm2.1Mat> PMID:25378165
- Ccdc9b: Ccdc9b<em1(IMPC)Tcp>/Ccdc9b<em1(IMPC)Tcp>
- Cck: Cck<tm1Dgen>/Cck<tm1Dgen>
- Ccsap: Ccsap<em1(IMPC)J>/Ccsap<em1(IMPC)J>
- Cdr1os: Cdr1os<em1Nikr>/Y PMID:28798046
- Cep128: Cep128<em1(IMPC)Kmpc>/Cep128<em1(IMPC)Kmpc>
- Cep19: Cep19<tm1b(EUCOMM)Hmgu>/Cep19<tm1b(EUCOMM)Hmgu>
- Cep85l (centrosomal protein 85-like): Cep85l<em1(IMPC)Mbp>/Cep85l<em1(IMPC)Mbp>
- Cfap97d1: Cfap97d1<tm1b(KOMP)Wtsi>/Cfap97d1<tm1b(KOMP)Wtsi>
- Chd2: Chd2<tm1b(EUCOMM)Hmgu>/Chd2<tm1b(EUCOMM)Hmgu>
- Chmp3: Chmp3<tm1b(EUCOMM)Hmgu>/Chmp3<+>
- Chst3: Chst3<tm1Dgen>/Chst3<tm1Dgen>; Chst3<tm1Tmu>/Chst3<tm1Tmu> PMID:23118208
- Cib2: Cib2<tm1b(EUCOMM)Wtsi>/Cib2<tm1b(EUCOMM)Wtsi>
- Ckb: Ckb<tm1.1(KOMP)Wtsi>/Ckb<tm1.1(KOMP)Wtsi>
- Clcn1 (chloride channel, voltage-sensitive 1): Clcn1<em1(IMPC)Mbp>/Clcn1<em1(IMPC)Mbp>
- Clic5: Clic5<tm1b(EUCOMM)Hmgu>/Clic5<tm1b(EUCOMM)Hmgu>
- Clk2: Clk2<em1(IMPC)Bay>/Clk2<em1(IMPC)Bay>
- Clmn (calmin): Clmn<tm1b(EUCOMM)Wtsi>/Clmn<tm1b(EUCOMM)Wtsi>
- Cln6: Cln6<tm1b(EUCOMM)Hmgu>/Cln6<tm1b(EUCOMM)Hmgu>
- Clrn2: Clrn2<em1(IMPC)J>/Clrn2<em1(IMPC)J>
- Cntnap5a (contactin associated protein-like 5A): Cntnap5a<em1(IMPC)J>/Cntnap5a<em1(IMPC)J>
- Col9a2 (collagen, type IX, alpha 2): Col9a2<tm1b(EUCOMM)Wtsi>/Col9a2<tm1b(EUCOMM)Wtsi>
- Colec10: Colec10<em2(IMPC)Tcp>/Colec10<em2(IMPC)Tcp>
- Colec12: Colec12<em1(IMPC)Mbp>/Colec12<em1(IMPC)Mbp>
- Comt: Comt<tm1(COMT)Xzho>/Comt<tm1(COMT)Xzho> PMID:24509724; Comt<tm2(COMT)Xzho>/Comt<tm2(COMT)Xzho> PMID:24509724
- Cops7a: Cops7a<tm1b(KOMP)Mbp>/Cops7a<tm1b(KOMP)Mbp>
- Cox18: Cox18<em1(IMPC)J>/Cox18<+>
- Cramp1: Cramp1<em1(IMPC)Bay>/Cramp1<+>
- Crbn: Crbn<tm1b(KOMP)Wtsi>/Crbn<tm1b(KOMP)Wtsi>
- Crybg1 (crystallin beta-gamma domain containing 1): Crybg1<tm1b(KOMP)Wtsi>/Crybg1<+>
- Cs: Cs<tm1.1(KOMP)Wtsi>/Cs<+>
- Cstdc2: Cstdc2<em1(IMPC)Tcp>/Cstdc2<em1(IMPC)Tcp>
- Ctc1: Ctc1<tm1b(KOMP)Wtsi>/Ctc1<+>
- Ctnna2: Ctnna2<cdf>/Ctnna2<cdf> PMID:12089526
- Ctnnb1: Ctnnb1<Bfc>/Ctnnb1<+> PMID:24614104
- Ctsa: Ctsa<tm2b(EUCOMM)Hmgu>/Ctsa<tm2b(EUCOMM)Hmgu>
- Ctsc: Ctsc<tm1Dgen>/Ctsc<tm1Dgen>
- Ctsk: Ctsk<tm1b(EUCOMM)Hmgu>/Ctsk<tm1b(EUCOMM)Hmgu>
- Dars1: Dars1<Gt(Ayu17-9366)Tgjp>/Dars1<+> PMID:27816769
- Dbndd2: Dbndd2<tm1b(EUCOMM)Wtsi>/Dbndd2<tm1b(EUCOMM)Wtsi>
- Dctn6: Dctn6<em1(IMPC)J>/Dctn6<+>
- Ddx39a: Ddx39a<tm1b(KOMP)Wtsi>/Ddx39a<+>
- Del(16Dgcr2-Hira)3Aam: Del(16Dgcr2-Hira)3Aam/+ PMID:18469815
- Del(16Es2el-Sept5)3Bld: Del(16Es2el-Sept5)3Bld/+ PMID:16684884
- Del(16T10-Hira)4Bld: Del(16T10-Hira)4Bld/+ PMID:16684884
- Dennd2d: Dennd2d<tm2b(KOMP)Mbp>/Dennd2d<tm2b(KOMP)Mbp>
- Dgcr8: Dgcr8<Gt(XH157)Byg>/Dgcr8<+> PMID:18469815
- Dhfr: Dhfr<tm1b(EUCOMM)Wtsi>/Dhfr<+>
- Dhx15: Dhx15<em1(IMPC)Tcp>/Dhx15<+>
- Dhx58: Dhx58<em1(IMPC)J>/Dhx58<em1(IMPC)J>
- Dhx8: Dhx8<em1(IMPC)Mbp>/Dhx8<+>
- Disc1: Disc1<tm1Kozo>/Disc1<tm1Kozo> PMID:21903668
- Dlat: Dlat<em1(IMPC)J>/Dlat<+>
- Dnaaf9: Dnaaf9<tm1b(EUCOMM)Hmgu>/Dnaaf9<tm1b(EUCOMM)Hmgu>
- Dpf3: Dpf3<em1(IMPC)J>/Dpf3<em1(IMPC)J>
- Dtnbp1 (dystrobrevin binding protein 1): Dtnbp1<sdy>/Dtnbp1<sdy> PMID:25677649
- Dtx1 (deltex 1, E3 ubiquitin ligase): Dtx1<em1(IMPC)H>/Dtx1<em1(IMPC)H>
- Duox2: Duox2<em1(IMPC)Mbp>/Duox2<em1(IMPC)Mbp>
- Dusp16: Dusp16<em1(IMPC)Tcp>/Dusp16<em1(IMPC)Tcp>
- Dvl1: Dvl1<tm1Awb>/Dvl1<tm1Awb> PMID:9298901
- Dym: Dym<em1(IMPC)Tcp>/Dym<em1(IMPC)Tcp>
- Ebf1: Ebf1<em1(IMPC)Mbp>/Ebf1<+>
- Edar: Edar<tm1b(KOMP)Wtsi>/Edar<+>
- Edc3: Edc3<em1(IMPC)Tcp>/Edc3<em1(IMPC)Tcp>
- Ednra: Ednra<m1Mhda>/Ednra<+> PMID:27671791; Ednra<m1Mhda>/Ednra<m1Mhda> PMID:27671791
- Efr3b (EFR3 homolog B): Efr3b<em1(IMPC)Mbp>/Efr3b<em1(IMPC)Mbp>
- Eif2s1 (eukaryotic translation initiation factor 2, subunit 1 alpha): Eif2s1<em1(IMPC)Mbp>/Eif2s1<+>
- Elmod1: Elmod1<tm1b(EUCOMM)Hmgu>/Elmod1<tm1b(EUCOMM)Hmgu>; Elmod1<tm1a(EUCOMM)Hmgu>/Elmod1<tm1a(EUCOMM)Hmgu>
- Emilin3: Emilin3<tm1.1(KOMP)Vlcg>/Emilin3<tm1.1(KOMP)Vlcg>
- Epg5: Epg5<em1(IMPC)H>/Epg5<em1(IMPC)H>
- Epha5: Epha5<tm1b(NCOM)Mfgc>/Epha5<tm1b(NCOM)Mfgc>
- Eprs1: Eprs1<tm1b(EUCOMM)Hmgu>/Eprs1<+>
- Eps8l2: Eps8l2<tm1b(EUCOMM)Wtsi>/Eps8l2<tm1b(EUCOMM)Wtsi>
- Ercc3: Ercc3<tm1b(NCOM)Mfgc>/Ercc3<+>
- Evc2: Evc2<em1(IMPC)Mbp>/Evc2<em1(IMPC)Mbp>
- Eya1: Eya1<tm1b(EUCOMM)Hmgu>/Eya1<+>
- Ezh1: Ezh1<tm1b(EUCOMM)Wtsi>/Ezh1<tm1b(EUCOMM)Wtsi>
- Fabp7: Fabp7<tm1Owad>/Fabp7<tm1Owad> PMID:18001149
- Fam117a: Fam117a<em1(IMPC)Bay>/Fam117a<em1(IMPC)Bay>
- Fam135b: Fam135b<em1(IMPC)Rbrc>/Fam135b<em1(IMPC)Rbrc>
- Fam162a: Fam162a<tm1b(EUCOMM)Hmgu>/Fam162a<tm1b(EUCOMM)Hmgu>
- Fam53b: Fam53b<tm1b(EUCOMM)Hmgu>/Fam53b<tm1b(EUCOMM)Hmgu>
- Fbxo22: Fbxo22<tm1b(EUCOMM)Wtsi>/Fbxo22<tm1b(EUCOMM)Wtsi>
- Fbxo9: Fbxo9<tm1b(EUCOMM)Hmgu>/Fbxo9<tm1b(EUCOMM)Hmgu>
- Fcmr: Fcmr<tm1b(KOMP)Wtsi>/Fcmr<tm1b(KOMP)Wtsi>
- Fgd5: Fgd5<em1(IMPC)Mbp>/Fgd5<+>
- Fgf20: Fgf20<em1(IMPC)Ccpcz>/Fgf20<em1(IMPC)Ccpcz>
- Fitm2: Fitm2<tm1.1(KOMP)Vlcg>/Fitm2<+>
- Fkbp10: Fkbp10<tm2a(EUCOMM)Wtsi>/Fkbp10<+>
- Fmnl2: Fmnl2<em2(IMPC)Tcp>/Fmnl2<em2(IMPC)Tcp>
- Foxn3: Foxn3<em1(IMPC)Bay>/Foxn3<+>
- Foxn4: Foxn4<em1(IMPC)Ccpcz>/Foxn4<+>
- Foxo3: Foxo3<tm1.1(KOMP)Vlcg>/Foxo3<tm1.1(KOMP)Vlcg>
- Frmd5: Frmd5<tm1a(EUCOMM)Hmgu>/Frmd5<tm1a(EUCOMM)Hmgu>
- Frrs1l: Frrs1l<tm1b(EUCOMM)Hmgu>/Frrs1l<tm1b(EUCOMM)Hmgu>
- Fxr2: Fxr2<tm1Cgr>/Fxr2<tm1Cgr> PMID:11875043
- Fzd3: Fzd3<tm1(FZD3)Lex>/Fzd3<tm1(FZD3)Lex> PMID:21746835
- G3bp1: G3bp1<tm1b(KOMP)Wtsi>/G3bp1<tm1b(KOMP)Wtsi>
- Gabra3: Gabra3<tm2Uru>/Gabra3<tm2Uru> PMID:16284244; Gabra3<tm2Uru>/Y PMID:16284244; Gabra3<tm1Dgen>/Y
- Gabra5: Gabra5<tm1.1Uru>/Gabra5<tm1.1Uru> PMID:15263904
- Gabrq: Gabrq<tm1Dgen>/Y
- Gad2: Gad2<tm1b(EUCOMM)Wtsi>/Gad2<tm1b(EUCOMM)Wtsi>
- Gatm: Gatm<tm1b(KOMP)Wtsi>/Gatm<tm1b(KOMP)Wtsi>
- Gdpd5: Gdpd5<tm1b(EUCOMM)Hmgu>/Gdpd5<tm1b(EUCOMM)Hmgu>
- Gena217: Gena217/Gena217<+>
- Gh: Gh<tm1.1(KOMP)Vlcg>/Gh<tm1.1(KOMP)Vlcg>
- Gm4922: Gm4922<em1(IMPC)Tcp>/Gm4922<em1(IMPC)Tcp>
- Gmppa: Gmppa<em1(IMPC)Tcp>/Gmppa<em1(IMPC)Tcp>
- Gnb1l: Gnb1l<Gt(OST35527)Lex>/Gnb1l<+> PMID:16684884
- Gne: Gne<em1(IMPC)Mbp>/Gne<+>
- Gpcpd1: Gpcpd1<em1(IMPC)Tcp>/Gpcpd1<+>
- Gpr141b: Gpr141b<em1(IMPC)Tcp>/Gpr141b<em1(IMPC)Tcp>
- Gria1: Gria1<em1(IMPC)Hmgu>/Gria1<em1(IMPC)Hmgu>; Gria1<em1(IMPC)H>/Gria1<em1(IMPC)H>
- Gria4: Gria4<tm1Yfkk>/Gria4<tm1Yfkk> PMID:20662939
- Grik4: Grik4<em1(IMPC)Mbp>/Grik4<em1(IMPC)Mbp>
- Grin1: Grin1<tm1Bhk>/Grin1<tm1Bhk> PMID:15265649; Grin1<tm1.1Ese>/Grin1<tm1.1Ese> PMID:19776282; Grin1<tm1Bhk>/Grin1<tm1Bhk> PMID:22726567
- Grm8: Grm8<tm1Dgen>/Grm8<tm1Dgen>
- Grxcr1 (glutaredoxin, cysteine rich 1): Grxcr1<em1(IMPC)J>/Grxcr1<em1(IMPC)J>
- Gsk3b: Gsk3b<tm1Jrw>/Gsk3b<+> PMID:20592205
- Gstm6: Gstm6<tm1b(EUCOMM)Hmgu>/Gstm6<tm1b(EUCOMM)Hmgu>
- Hdc: Hdc<tm1Nagy>/Hdc<tm1Nagy> PMID:24411733; Hdc<tm1Nagy>/Hdc<+> PMID:24411733
- Hif1an: Hif1an<em1(IMPC)Mbp>/Hif1an<em1(IMPC)Mbp>
- Hip1r (huntingtin interacting protein 1 related): Hip1r<tm2b(KOMP)Wtsi>/Hip1r<tm2b(KOMP)Wtsi>
- Hipk3: Hipk3<tm1b(EUCOMM)Hmgu>/Hipk3<tm1b(EUCOMM)Hmgu>
- Hivep1: Hivep1<tm1(KOMP)Mbp>/Hivep1<+>
- Hivep2 (human immunodeficiency virus type I enhancer binding protein 2): Hivep2<tm1Sis>/Hivep2<tm1Sis> PMID:23389689
- Hmgn1: Hmgn1<tm1Mbus>/Hmgn1<tm1Mbus> PMID:23620591
- Hmgn3: Hmgn3<tm1.2Mbus>/Hmgn3<tm1.2Mbus> PMID:23620591
- Hmgn5: Hmgn5<tm1.2Mbus>/Hmgn5<tm1.2Mbus> PMID:23620591; Hmgn5<tm1.2Mbus>/Y PMID:23620591
- Hnrnpab (heterogeneous nuclear ribonucleoprotein A/B): Hnrnpab<tm2b(EUCOMM)Hmgu>/Hnrnpab<+>
- Hook3: Hook3<tm1b(NCOM)Mfgc>/Hook3<tm1b(NCOM)Mfgc>
- Hoxa2: Hoxa2<tm1b(EUCOMM)Wtsi>/Hoxa2<+>
- Hpdl: Hpdl<em1(IMPC)Mbp>/Hpdl<+>
- Hunk: Hunk<tm1b(EUCOMM)Wtsi>/Hunk<tm1b(EUCOMM)Wtsi>
- Hyls1: Hyls1<em1(IMPC)Tcp>/Hyls1<+>
- Id3: Id3<em1(IMPC)Mbp>/Id3<em1(IMPC)Mbp>
- Idh1: Idh1<tm1b(EUCOMM)Wtsi>/Idh1<tm1b(EUCOMM)Wtsi>
- Ifi44: Ifi44<tm1b(KOMP)Wtsi>/Ifi44<tm1b(KOMP)Wtsi>
- Ifng: Ifng<tm1.1(KOMP)Vlcg>/Ifng<+>
- Igsf21: Igsf21<tm2a(EUCOMM)Hmgu>/Igsf21<tm2a(EUCOMM)Hmgu> PMID:28864826
- Il20rb: Il20rb<em2(IMPC)Mbp>/Il20rb<em2(IMPC)Mbp>
- Immp2l: Immp2l<em1(IMPC)Bay>/Immp2l<em1(IMPC)Bay>
- Iqsec3: Iqsec3<tm3b(KOMP)Wtsi>/Iqsec3<tm3b(KOMP)Wtsi>
- Irgc: Irgc<em1(IMPC)Tcp>/Irgc<em1(IMPC)Tcp>
- Itsn1: Itsn1<em1(IMPC)H>/Itsn1<em1(IMPC)H>
- Jade2: Jade2<em1(IMPC)Tcp>/Jade2<em1(IMPC)Tcp>
- Kalrn: Kalrn<tm1Ppen>/Kalrn<tm1Ppen> PMID:19625617
- Kank1: Kank1<em1(IMPC)Bay>/Kank1<em1(IMPC)Bay>
- Kcne1: Kcne1<tm1b(EUCOMM)Hmgu>/Kcne1<tm1b(EUCOMM)Hmgu>
- Kcng1 (potassium voltage-gated channel, subfamily G, member 1): Kcng1<em1(IMPC)Tcp>/Kcng1<em1(IMPC)Tcp>
- Kcnq2: Kcnq2<tm1Dgen>/Kcnq2<+> PMID:20592205
- Kdm3a: Kdm3a<em1(IMPC)Mbp>/Kdm3a<em1(IMPC)Mbp>
- Kdm3b: Kdm3b<em1(IMPC)Tcp>/Kdm3b<+>
- Kif13a (kinesin family member 13A): Kif13a<em1(IMPC)Mbp>/Kif13a<em1(IMPC)Mbp>
- Kif3b: Kif3b<tm1Noh>/Kif3b<+> PMID:31746486
- Klhdc7b (kelch domain containing 7B): Klhdc7b<em1(IMPC)H>/Klhdc7b<em1(IMPC)H>
- Klk15: Klk15<em1(IMPC)Ccpcz>/Klk15<em1(IMPC)Ccpcz>
- Laptm4b: Laptm4b<tm1e.1(KOMP)Wtsi>/Laptm4b<+>
- Lats1: Lats1<em1(IMPC)H>/Lats1<em1(IMPC)H>
- Lbr: Lbr<em1(IMPC)Tcp>/Lbr<em1(IMPC)Tcp>
- Lef1 (lymphoid enhancer binding factor 1): Lef1<tm1.1(KOMP)Vlcg>/Lef1<+>
- Letmd1 (LETM1 domain containing 1): Letmd1<em1(IMPC)Kmpc>/Letmd1<em1(IMPC)Kmpc>
- Lgmn: Lgmn<tm1b(NCOM)Mfgc>/Lgmn<tm1b(NCOM)Mfgc>
- Lmcd1: Lmcd1<em1(IMPC)J>/Lmcd1<em1(IMPC)J>
- Lmo1: Lmo1<tm1b(KOMP)Mbp>/Lmo1<tm1b(KOMP)Mbp>
- Lmod3: Lmod3<em1(IMPC)Mbp>/Lmod3<em1(IMPC)Mbp>
- Lonp1: Lonp1<tm1b(EUCOMM)Hmgu>/Lonp1<+>
- Lpar1: Lpar1<tm1Mcox>/Lpar1<tm1Mcox> PMID:14697676
- Lpin2: Lpin2<tm1b(KOMP)Wtsi>/Lpin2<tm1b(KOMP)Wtsi>
- Lrfn2: Lrfn2<tm1.1Jaru>/Lrfn2<tm1.1Jaru> PMID:28604739
- Lrrc2: Lrrc2<tm1b(EUCOMM)Wtsi>/Lrrc2<tm1b(EUCOMM)Wtsi>
- Lrrc7 (leucine rich repeat containing 7): Lrrc7<tm1.1Mabk>/Lrrc7<tm1.1Mabk> PMID:22072671
- Lrsam1: Lrsam1<em1(IMPC)Bay>/Lrsam1<em1(IMPC)Bay>
- Ly6l (lymphocyte antigen 6 family member L): Ly6l<em1(IMPC)Tcp>/Ly6l<+>
- Lyst: Lyst<tm1b(EUCOMM)Wtsi>/Lyst<tm1b(EUCOMM)Wtsi>
- Lyz3: Lyz3<tm1(KOMP)Vlcg>/Lyz3<tm1(KOMP)Vlcg>
- Maf: Maf<em1(IMPC)Mbp>/Maf<+>
- Mag (myelin-associated glycoprotein): Mag<tm1Rod>/Mag<tm1Rod> PMID:23118208
- Map6: Map6<tm1Job>/Map6<+> PMID:23002183; Map6<tm1Job>/Map6<tm1Job> PMID:23002183
- Marchf6: Marchf6<tm1b(EUCOMM)Hmgu>/Marchf6<tm1b(EUCOMM)Hmgu>
- Marveld2: Marveld2<tm1b(EUCOMM)Wtsi>/Marveld2<tm1b(EUCOMM)Wtsi>
- Mat2a: Mat2a<tm1a(EUCOMM)Hmgu>/Mat2a<+>
- Mboat1: Mboat1<em1(IMPC)Bay>/Mboat1<em1(IMPC)Bay>
- Mboat2: Mboat2<em1(IMPC)Mbp>/Mboat2<em1(IMPC)Mbp>
- Mcidas: Mcidas<em2(IMPC)Tcp>/Mcidas<em2(IMPC)Tcp>
- Mdk: Mdk<tm1Tmu>/Mdk<tm1Tmu> PMID:19217924
- Me1: Me1<em1(IMPC)Tcp>/Me1<em1(IMPC)Tcp>
- Mecp2 (methyl CpG binding protein 2): Mecp2<tm1Bird>/Y PMID:18321864
- Med20: Med20<em1(IMPC)J>/Med20<+>
- Meis1: Meis1<tm1b(EUCOMM)Hmgu>/Meis1<+>
- Mgmt: Mgmt<tm1b(EUCOMM)Wtsi>/Mgmt<tm1b(EUCOMM)Wtsi>
- Mib2: Mib2<tm1a(EUCOMM)Wtsi>/Mib2<tm1a(EUCOMM)Wtsi>
- Mical2: Mical2<em1(IMPC)Tcp>/Mical2<em1(IMPC)Tcp>
- Mid1: Mid1<em1(IMPC)Mbp>/Mid1<+>
- Mipol1: Mipol1<tm1b(EUCOMM)Hmgu>/Mipol1<tm1b(EUCOMM)Hmgu>
- Mir34a: Mir34a<tm1.2Arte>/Mir34a<tm1.2Arte> PMID:25348795
- Mllt6: Mllt6<em1(IMPC)Tcp>/Mllt6<em1(IMPC)Tcp>
- Mmp2: Mmp2<em1(IMPC)Mbp>/Mmp2<em1(IMPC)Mbp>
- Mogat2 (monoacylglycerol O-acyltransferase 2): Mogat2<em1(IMPC)Mbp>/Mogat2<em1(IMPC)Mbp>
- Mov10 (Mov10 RISC complex RNA helicase): Mov10<em1(IMPC)Tcp>/Mov10<em1(IMPC)Tcp>
- Mpz: Mpz<em1(IMPC)Tcp>/Mpz<em1(IMPC)Tcp>
- Mpzl1: Mpzl1<tm1.1(KOMP)Vlcg>/Mpzl1<tm1.1(KOMP)Vlcg>
- Mreg: Mreg<tm1b(EUCOMM)Hmgu>/Mreg<tm1b(EUCOMM)Hmgu>
- Mta3: Mta3<tm3a(KOMP)Wtsi>/Mta3<tm3a(KOMP)Wtsi>
- Mtmr10: Mtmr10<em1(IMPC)Mbp>/Mtmr10<em1(IMPC)Mbp>
- Muc5b: Muc5b<em1(IMPC)Mbp>/Muc5b<em1(IMPC)Mbp>
- Myc: Myc<em1(IMPC)Kmpc>/Myc<+>
- Myh1: Myh1<tm1b(KOMP)Wtsi>/Myh1<tm1b(KOMP)Wtsi>
- Myo6: Myo6<em1(IMPC)Tcp>/Myo6<em1(IMPC)Tcp>
- Ncald (neurocalcin delta): Ncald<tm1.1(KOMP)Vlcg>/Ncald<tm1.1(KOMP)Vlcg>
- Ncam2: Ncam2<tm1b(EUCOMM)Hmgu>/Ncam2<tm1b(EUCOMM)Hmgu>
- Ndrg1: Ndrg1<tm2b(KOMP)Wtsi>/Ndrg1<tm2b(KOMP)Wtsi>
- Ndufb9: Ndufb9<tm1b(EUCOMM)Hmgu>/Ndufb9<+>
- Nedd4l: Nedd4l<tm1b(KOMP)Wtsi>/Nedd4l<tm1b(KOMP)Wtsi>
- Nek1: Nek1<em1(IMPC)Bay>/Nek1<em1(IMPC)Bay>
- Nemp2: Nemp2<em1(IMPC)Tcp>/Nemp2<em1(IMPC)Tcp>
- Neurl4: Neurl4<em1(IMPC)Mbp>/Neurl4<em1(IMPC)Mbp>
- Neurod2: Neurod2<em1(IMPC)Hmgu>/Neurod2<em1(IMPC)Hmgu>
- Nhlh1: Nhlh1<tm1b(KOMP)Wtsi>/Nhlh1<+>
- Nin (ninein): Nin<tm1b(EUCOMM)Hmgu>/Nin<tm1b(EUCOMM)Hmgu>
- Nkapd1: Nkapd1<em1(IMPC)Mbp>/Nkapd1<+>
- Nlgn2: Nlgn2<tm1.1Gchn>/Nlgn2<tm1.1Gchn> PMID:29859117
- Notch3 (notch 3): Notch3<tm1.1(KOMP)Vlcg>/Notch3<tm1.1(KOMP)Vlcg>
- Npc1: Npc1<nmf164>/Npc1<nmf164> PMID:22048958; Npc1<m1N>/Npc1<m1N> PMID:22048958
- Nptn: Nptn<tm1b(EUCOMM)Hmgu>/Nptn<tm1b(EUCOMM)Hmgu>
- Nrcam: Nrcam<tm1Gmt>/Nrcam<tm1Gmt> PMID:19540269
- Nrg3: Nrg3<tm1.1Plet>/Nrg3<tm1.1Plet> PMID:27606322
- Nrp1: Nrp1<tm1b(EUCOMM)Hmgu>/Nrp1<+>
- Nrsn1: Nrsn1<tm1.1(KOMP)Vlcg>/Nrsn1<tm1.1(KOMP)Vlcg>
- Nrxn1: Nrxn1<tm1Sud>/Nrxn1<tm1Sud> PMID:19822762
- Ntrk2: Ntrk2<tm1b(EUCOMM)Wtsi>/Ntrk2<+>
- Nufip2: Nufip2<em1(IMPC)J>/Nufip2<+>
- Ogfod3: Ogfod3<tm1b(KOMP)Wtsi>/Ogfod3<tm1b(KOMP)Wtsi>
- Opa1: Opa1<em1(IMPC)Bay>/Opa1<+>
- Osbpl8: Osbpl8<em1(IMPC)Tcp>/Osbpl8<em1(IMPC)Tcp>
- Oser1: Oser1<em1(IMPC)Bay>/Oser1<+>
- Otoa: Otoa<tm1.1(KOMP)Vlcg>/Otoa<tm1.1(KOMP)Vlcg>
- Otud7a: Otud7a<em1Cpsc>/Otud7a<em1Cpsc> PMID:29395075
- Pak1: Pak1<tm1b(EUCOMM)Hmgu>/Pak1<tm1b(EUCOMM)Hmgu>
- Palm3: Palm3<tm1b(EUCOMM)Wtsi>/Palm3<tm1b(EUCOMM)Wtsi>
- Panx2: Panx2<tm1b(KOMP)Wtsi>/Panx2<tm1b(KOMP)Wtsi>
- Patl1: Patl1<tm1b(EUCOMM)Wtsi>/Patl1<+>
- Pbrm1: Pbrm1<tm1b(EUCOMM)Wtsi>/Pbrm1<+>
- Pcdh9: Pcdh9<tm1Mjhk>/Pcdh9<tm1Mjhk> PMID:25802080
- Pcgf3: Pcgf3<em1(IMPC)Bay>/Pcgf3<+>
- Pcm1: Pcm1<em1(IMPC)Tcp>/Pcm1<em1(IMPC)Tcp>
- Pgc: Pgc<em1(IMPC)Ccpcz>/Pgc<em1(IMPC)Ccpcz>
- Pgpep1: Pgpep1<em1(IMPC)J>/Pgpep1<em1(IMPC)J>
- Phyh: Phyh<tm1b(EUCOMM)Wtsi>/Phyh<tm1b(EUCOMM)Wtsi>
- Pianp: Pianp<em1Bet>/Pianp<em1Bet> PMID:31511635
- Pjvk: Pjvk<em1(IMPC)J>/Pjvk<em1(IMPC)J>
- Plaur: Plaur<em1(IMPC)H>/Plaur<em1(IMPC)H>
- Plcb1: Plcb1<tm1Hssh>/Plcb1<tm1Hssh> PMID:17667964
- Plekhm1: Plekhm1<tm1b(EUCOMM)Hmgu>/Plekhm1<tm1b(EUCOMM)Hmgu>
- Plod1: Plod1<tm1b(EUCOMM)Hmgu>/Plod1<tm1b(EUCOMM)Hmgu>
- Pnma8b: Pnma8b<em1(IMPC)Tcp>/Pnma8b<em1(IMPC)Tcp>
- Poc5: Poc5<em1(IMPC)Tcp>/Poc5<em1(IMPC)Tcp>
- Pomk: Pomk<Gt(OST243203)Lex>/Pomk<Gt(OST243203)Lex> PMID:21746835
- Pou2af3 (POU class 2 homeobox associating factor 3): Pou2af3<tm1b(NCOM)Mfgc>/Pou2af3<tm1b(NCOM)Mfgc>
- Ppara: Ppara<em1Tyrb>/Ppara<em1Tyrb> PMID:33279456
- Ppm1g (protein phosphatase 1G (formerly 2C), magnesium-dependent, gamma isoform): Ppm1g<tm1Dgen>/Ppm1g<+>
- Ppp2r5d: Ppp2r5d<Gt(RRG285)Byg>/Ppp2r5d<+> PMID:20592205
- Prag1: Prag1<em2(IMPC)Tcp>/Prag1<em2(IMPC)Tcp>
- Prep: Prep<tm1Dgen>/Prep<tm1Dgen>
- Prkd2 (protein kinase D2): Prkd2<em1(IMPC)Hmgu>/Prkd2<em1(IMPC)Hmgu>
- Prkra: Prkra<em1(IMPC)H>/Prkra<em1(IMPC)H>
- Prl7d1: Prl7d1<em1(IMPC)Tcp>/Prl7d1<em1(IMPC)Tcp>
- Prss3b (serine protease 3B): Prss3b<tm1b(KOMP)Wtsi>/Prss3b<tm1b(KOMP)Wtsi>
- Pten: Pten<tm1Rps>/Pten<+> PMID:19208814
- Ptp4a2: Ptp4a2<em1(IMPC)Tcp>/Ptp4a2<em1(IMPC)Tcp>
- Ptpra: Ptpra<tm1b(EUCOMM)Hmgu>/Ptpra<tm1b(EUCOMM)Hmgu>
- Pum1: Pum1<em1(IMPC)Mbp>/Pum1<em1(IMPC)Mbp>
- Qsox1: Qsox1<em1(IMPC)Kmpc>/Qsox1<em1(IMPC)Kmpc>
- Rab6b: Rab6b<em1(IMPC)J>/Rab6b<em1(IMPC)J>
- Rabgap1: Rabgap1<tm1b(EUCOMM)Hmgu>/Rabgap1<tm1b(EUCOMM)Hmgu>
- Rasgef1b (RasGEF domain family, member 1B): Rasgef1b<em1(IMPC)J>/Rasgef1b<em1(IMPC)J>
- Rbm25: Rbm25<em1(IMPC)J>/Rbm25<+>
- Rell1: Rell1<em1(IMPC)J>/Rell1<em1(IMPC)J>
- Retreg3: Retreg3<tm2b(EUCOMM)Wtsi>/Retreg3<tm2b(EUCOMM)Wtsi>
- Rgl1: Rgl1<em1(IMPC)Mbp>/Rgl1<+>
- Rnase1: Rnase1<em5(IMPC)Tcp>/Rnase1<em5(IMPC)Tcp>
- Rnf10: Rnf10<tm1b(KOMP)Wtsi>/Rnf10<tm1b(KOMP)Wtsi>; Rnf10<em1(IMPC)Bay>/Rnf10<em1(IMPC)Bay>
- Rnf43: Rnf43<em1(IMPC)Tcp>/Rnf43<em1(IMPC)Tcp>
- Rp9: Rp9<tm1b(EUCOMM)Wtsi>/Rp9<tm1b(EUCOMM)Wtsi>
- Rps6kc1: Rps6kc1<tm1b(EUCOMM)Wtsi>/Rps6kc1<tm1b(EUCOMM)Wtsi>
- Rsf1: Rsf1<tm1b(EUCOMM)Wtsi>/Rsf1<+>
- Rtn4: Rtn4<em1(IMPC)Hmgu>/Rtn4<em1(IMPC)Hmgu>
- S1pr4: S1pr4<tm1Dgen>/S1pr4<+>
- Sack1d: Fam83d<em1(IMPC)Ccpcz>/Fam83d<em1(IMPC)Ccpcz>
- Sbf1: Sbf1<em1(IMPC)Mbp>/Sbf1<em1(IMPC)Mbp>
- Septin2: Septin2<em1(IMPC)Tcp>/Septin2<+>
- Setd1a: Setd1a<em1Yzhg>/Setd1a<+> PMID:35245111
- Setd2: Setd2<tm1b(NCOM)Mfgc>/Setd2<tm1b(NCOM)Mfgc>
- Setd3: Setd3<tm1.1(NCOM)Mfgc>/Setd3<tm1.1(NCOM)Mfgc>
- Shank3: Shank3<tm2.1Bux>/Shank3<tm2.1Bux> PMID:30302388
- Shisa9: Shisa9<em1(IMPC)H>/Shisa9<em1(IMPC)H>
- Sirpa: Sirpa<tm1b(EUCOMM)Hmgu>/Sirpa<tm1b(EUCOMM)Hmgu>
- Six1: Six1<em1(IMPC)Mbp>/Six1<+>
- Slc12a6: Slc12a6<tm1Dlp>/Slc12a6<tm1Dlp> PMID:12368912; Slc12a6<tm1Dlp>/Slc12a6<+> PMID:12368912
- Slc17a8: Slc17a8<em1(IMPC)Mbp>/Slc17a8<em1(IMPC)Mbp>
- Slc24a4: Slc24a4<tm1b(KOMP)Wtsi>/Slc24a4<tm1b(KOMP)Wtsi>
- Slc27a3 (solute carrier family 27 (fatty acid transporter), member 3): Slc27a3<em1(IMPC)Tcp>/Slc27a3<em1(IMPC)Tcp>
- Slc29a1: Slc29a1<tm2b(NCOM)Mfgc>/Slc29a1<tm2b(NCOM)Mfgc>
- Slc2a3: Slc2a3<Gt(XG611)Byg>/Slc2a3<+> PMID:18780771
- Slc44a1 (solute carrier family 44, member 1): Slc44a1<tm1b(EUCOMM)Hmgu>/Slc44a1<tm1b(EUCOMM)Hmgu>
- Slc44a4: Slc44a4<tm1b(EUCOMM)Hmgu>/Slc44a4<tm1b(EUCOMM)Hmgu>
- Slc5a5 (solute carrier family 5 (sodium iodide symporter), member 5): Slc5a5<tm1b(KOMP)Wtsi>/Slc5a5<tm1b(KOMP)Wtsi>
- Slc6a1: Slc6a1<tm1Mlit>/Slc6a1<tm1Mlit> PMID:23922840
- Slc7a8: Slc7a8<tm1Geno>/Slc7a8<tm1Geno> PMID:29355479
- Slc9a4: Slc9a4<tm1b(EUCOMM)Wtsi>/Slc9a4<tm1b(EUCOMM)Wtsi>
- Slitrk4: Slitrk4<tm1.1Jaru>/Y PMID:38736483
- Smarcb1: Smarcb1<tm1b(EUCOMM)Hmgu>/Smarcb1<+>
- Smarcd2: Smarcd2<tm1.1(KOMP)Vlcg>/Smarcd2<+>
- Smchd1: Smchd1<em1(IMPC)Tcp>/Smchd1<+>
- Smim8: Smim8<tm1.1(KOMP)Vlcg>/Smim8<tm1.1(KOMP)Vlcg>
- Snap25: Snap25<Bdr>/Snap25<+> PMID:17283335
- Snx14: Snx14<em1(IMPC)H>/Snx14<+>
- Sorbs2: Sorbs2<tm1.2Gfng>/Sorbs2<tm1.2Gfng> PMID:26888934
- Spock1: Spock1<em1(IMPC)H>/Spock1<em1(IMPC)H>
- Spop: Spop<tm1b(KOMP)Wtsi>/Spop<+>
- Spred3: Spred3<em1(IMPC)Tcp>/Spred3<+>
- Sra1: Sra1<tm1b(EUCOMM)Hmgu>/Sra1<tm1b(EUCOMM)Hmgu>
- Srgap3: Srgap3<tm1.1Zi>/Srgap3<tm1.1Zi> PMID:22820399
- Srr: Srr<rgsc1872>/Srr<rgsc1872> PMID:19483194
- Srsf11: Srsf11<tm1b(EUCOMM)Wtsi>/Srsf11<+>
- Ssc4d (scavenger receptor cysteine rich family, 4 domains): Ssc4d<em1(IMPC)J>/Ssc4d<em1(IMPC)J>
- Stard10: Stard10<tm1b(KOMP)Wtsi>/Stard10<tm1b(KOMP)Wtsi>
- Stbd1: Stbd1<tm1b(KOMP)Wtsi>/Stbd1<tm1b(KOMP)Wtsi>
- Stim2: Stim2<tm1.1(KOMP)Vlcg>/Stim2<+>
- Stoml2: Stoml2<tm1(KOMP)Vlcg>/Stoml2<tm1(KOMP)Vlcg>
- Strbp: Strbp<em1(IMPC)Hmgu>/Strbp<em1(IMPC)Hmgu>
- Stxbp5l (syntaxin binding protein 5-like): Stxbp5l<tm1.1Aljg>/Stxbp5l<tm1.1Aljg> PMID:24744148
- Sun1: Sun1<tm1b(EUCOMM)Wtsi>/Sun1<tm1b(EUCOMM)Wtsi>
- Syngap1: Syngap1<tm1Rlh>/Syngap1<+> PMID:19145222
- Tanc2 (tetratricopeptide repeat, ankyrin repeat and coiled-coil containing 2): Tanc2<em1(IMPC)Hmgu>/Tanc2<em1(IMPC)Hmgu>
- Tax1bp3: Tax1bp3<tm1b(EUCOMM)Hmgu>/Tax1bp3<+>
- Tbck: Tbck<tm1b(EUCOMM)Hmgu>/Tbck<+> PMID:37353954
- Tbx1: Tbx1<tm1Bld>/Tbx1<+> PMID:16684884
- Tcf4 (transcription factor 4): Tcf4<tm1Zhu>/Tcf4<+> PMID:27568567
- Tead1: Tead1<tm1b(KOMP)Wtsi>/Tead1<+>
- Thop1: Thop1<Gt(CSG163)Byg>/Thop1<Gt(CSG163)Byg> PMID:31431000
- Thtpa: Thtpa<em1(IMPC)Tcp>/Thtpa<em1(IMPC)Tcp>
- Timp2: Timp2<tm1Pds>/Timp2<tm1Pds> PMID:15979591
- Tlcd3b: Tlcd3b<em1(IMPC)Bay>/Tlcd3b<em1(IMPC)Bay>
- Tle4: Tle4<em1(IMPC)Mbp>/Tle4<em1(IMPC)Mbp>
- Tmem108: Tmem108<tm1Lex>/Tmem108<tm1Lex> PMID:28096412
- Tmem138 (transmembrane protein 138): Tmem138<tm1b(EUCOMM)Wtsi>/Tmem138<tm1b(EUCOMM)Wtsi>
- Tmem145: Tmem145<em1(IMPC)Mbp>/Tmem145<em1(IMPC)Mbp>
- Tmem203: Tmem203<em1(IMPC)H>/Tmem203<em1(IMPC)H>
- Tmem212: Tmem212<em1(IMPC)J>/Tmem212<em1(IMPC)J>
- Tmem222: Tmem222<tm1b(KOMP)Mbp>/Tmem222<+>
- Tmem225: Tmem225<em1(IMPC)Mbp>/Tmem225<em1(IMPC)Mbp>
- Tmem51 (transmembrane protein 51): Tmem51<tm1b(EUCOMM)Hmgu>/Tmem51<tm1b(EUCOMM)Hmgu>
- Tmem8b: Tmem8b<em1(IMPC)Tcp>/Tmem8b<+>
- Tmod2: Tmod2<tm2Hzo>/Tmod2<tm2Hzo> PMID:12799133
- Tmprss6: Tmprss6<tm1b(EUCOMM)Wtsi>/Tmprss6<tm1b(EUCOMM)Wtsi>
- Tmtc4: Tmtc4<tm1.1(KOMP)Vlcg>/Tmtc4<tm1.1(KOMP)Vlcg>
- Tox: Tox<tm1b(KOMP)Wtsi>/Tox<tm1b(KOMP)Wtsi>
- Trappc2b: Trappc2b<tm1b(EUCOMM)Hmgu>/Trappc2b<tm1b(EUCOMM)Hmgu>
- Trappc2l: Trappc2l<em1(IMPC)Mbp>/Trappc2l<em1(IMPC)Mbp>
- Trdmt1: Trdmt1<tm1b(EUCOMM)Hmgu>/Trdmt1<+>
- Trib2: Trib2<Tg(Thy1-Trh/APP*)2.1Ingm>/Trib2<Tg(Thy1-Trh/APP*)2.1Ingm> PMID:21900558
- Trim67: Trim67<tm1.2Slgu>/Trim67<tm1.2Slgu> PMID:29911180
- Triobp (TRIO and F-actin binding protein): Triobp<em1(IMPC)J>/Triobp<em1(IMPC)J>
- Trp53inp2: Trp53inp2<em1(IMPC)Mbp>/Trp53inp2<em1(IMPC)Mbp>
- Tspan13: Tspan13<em1(IMPC)Kmpc>/Tspan13<em1(IMPC)Kmpc>
- Tspoap1: Tspoap1<em1(IMPC)H>/Tspoap1<em1(IMPC)H>
- Tspyl2: Tspyl2<tm1b(KOMP)Wtsi>/Y
- Ttc28: Ttc28<tm1b(EUCOMM)Hmgu>/Ttc28<tm1b(EUCOMM)Hmgu>
- Tulp3: Tulp3<tm1b(EUCOMM)Hmgu>/Tulp3<+>
- Twist1: Twist1<em1(IMPC)Rbrc>/Twist1<+>
- Tyrobp: Tyrobp<tm1Ttk>/Tyrobp<tm1Ttk> PMID:12569157
- Ube3c: Ube3c<tm1b(EUCOMM)Hmgu>/Ube3c<tm1b(EUCOMM)Hmgu>
- Ubox5: Ubox5<tm1b(EUCOMM)Hmgu>/Ubox5<tm1b(EUCOMM)Hmgu>
- Ubqln4: Ubqln4<em1(IMPC)Mbp>/Ubqln4<em1(IMPC)Mbp>
- Upf3b: Upf3b<Gt(IST14619B5)Tigm>/Y PMID:28948974; Upf3b<Gt(IST14619B5)Tigm>/Upf3b<Gt(IST14619B5)Tigm> PMID:28948974
- Usp29: Usp29<em1(IMPC)Tcp>/Usp29<em1(IMPC)Tcp>
- Usp31 (ubiquitin specific peptidase 31): Usp31<em1(IMPC)H>/Usp31<em1(IMPC)H>
- Usp38 (ubiquitin specific peptidase 38): Usp38<tm1b(EUCOMM)Hmgu>/Usp38<tm1b(EUCOMM)Hmgu>
- Usp50 (ubiquitin specific peptidase 50): Usp50<tm1(KOMP)Vlcg>/Usp50<+>
- Usp53: Usp53<em1(IMPC)Tcp>/Usp53<em1(IMPC)Tcp>
- Vdr: Vdr<tm1Ska>/Vdr<tm1Ska> PMID:15639181
- Vgf: Vgf<em1(IMPC)H>/Vgf<em1(IMPC)H>
- Vps37d: Vps37d<tm2b(EUCOMM)Wtsi>/Vps37d<+>
- Wbp1l: Wbp1l<tm2b(EUCOMM)Hmgu>/Wbp1l<tm2b(EUCOMM)Hmgu>
- Wdr33: Wdr33<em1(IMPC)Tcp>/Wdr33<+>
- Wdr62: Wdr62<em1(IMPC)Tcp>/Wdr62<em1(IMPC)Tcp>
- Xkr5: Xkr5<tm1b(KOMP)Mbp>/Xkr5<tm1b(KOMP)Mbp>
- Yae1d1: Yae1d1<tm1b(EUCOMM)Hmgu>/Yae1d1<+>
- Ypel2: Ypel2<em1(IMPC)Tcp>/Ypel2<em1(IMPC)Tcp>
- Ywhaz (tyrosine 3-monooxygenase/tryptophan 5-monooxygenase activation protein, zeta polypeptide): Ywhaz<Gt(OST432062)Lex>/Ywhaz<Gt(OST432062)Lex> PMID:22124272
- Zbtb16: Zbtb16<em1(IMPC)Mbp>/Zbtb16<em1(IMPC)Mbp>
- Zbtb42: Zbtb42<em1(IMPC)Mbp>/Zbtb42<em1(IMPC)Mbp>
- Zdhhc17: Zdhhc17<Gt(RRJ233)Byg>/Zdhhc17<Gt(RRJ233)Byg> PMID:21775500
- Zdhhc24 (zinc finger, DHHC domain containing 24): Zdhhc24<tm1b(EUCOMM)Hmgu>/Zdhhc24<tm1b(EUCOMM)Hmgu>
- Zdhhc8: Zdhhc8<tm1Kara>/Zdhhc8<tm1Kara> PMID:15184899
- Zfp260: Zfp260<tm1b(NCOM)Mfgc>/Zfp260<+>
- Zfp280d: Zfp280d<em1(IMPC)Hmgu>/Zfp280d<em1(IMPC)Hmgu>
- Zfp521: Zfp521<tm1Nohk>/Zfp521<tm1Nohk> PMID:24676388
- Zfp609: Zfp609<tm1b(EUCOMM)Hmgu>/Zfp609<+>
- Zfp787: Zfp787<em1(IMPC)J>/Zfp787<em1(IMPC)J>
- Zfp804a: Zfp804a<em1Yqd>/Zfp804a<em1Yqd> PMID:33303946
- Zgpat: Zgpat<tm1b(EUCOMM)Hmgu>/Zgpat<tm1b(EUCOMM)Hmgu>
- Zic2: Zic2<tm1Jaru>/Zic2<+> PMID:11699604
- Zmym2: Zmym2<em1(IMPC)Bay>/Zmym2<+>
- Znhit6: Znhit6<em1(IMPC)Mbp>/Znhit6<+>

Identifier: MP:0009142
Synonyms: decreased PPI; reduced PPI; reduced prepulse inhibition
Parent terms: is a abnormal prepulse inhibition
